Organism: Homo sapiens
Source: ChEA3 tissue library, liver
Content: genes co-expressed with the factor in samples of this tissue

Co-expressed genes (300):
SLC25A51P1, NDUFB4P4, AK6P1, BCAP31P2, RP1-101G11.2, GPR50, RP11-81M19.3, RP11-366M4.8, RP11-644F5.15, RP11-811O14.1, EDC3, YWHABP1, RP11-815J4.5, RPL18P11, LIPM, ERICH4, AC013399.3, RAB6D, DPEP1, SLC25A1P1, RPL29P12, BCRP7, RP4-545C24.5, VDAC1P2, RP5-1120P11.4,
IRX6, NRN1, HSD3B2, RP11-336N8.4, SACK1E, HPCA, CKMT1A, AC004129.9, RPL31P56, RP11-444J21.2, RP11-69L16.3, RP11-40G16.1, NEUROG3, RPL7AP33, RP1-169I5.4, GUCA1C, MACROD2, SLC6A20, MORF4, ZNF488, GPR15LG, OR7E21P, AQP12B, RP11-322L17.1, SERPINB5,
FXYD3, CSTP1, ONECUT1, AC073869.2, CTD-2518G19.1, UNC93B5, LINC03040, MRPL3P1, PFN1P9, FAM131C, CKMT1B, HNRNPA1P4, AC064853.3, CDH16, TUBB4BP7, RPSAP54, USH1G, TRAV33, CTD-2233C11.3, NTSR2, DHDH, UNC93B2, RPS26P56, GPI, SDCBPP3,
FABP3, MYO7B, PAQR8, RP11-591L14.1, PALM, ANO3, KCNH6, LGALS2, RP11-560I19.2, MALL, LGALS3, RAB42, ANPEP, PRR15L, MRPS16P1, SLC13A2, SUMO2P3, RASGEF1A, SMIM24, ADAM5, RPL30P5, NAA35, TUBAP1, EPS8L3, FXYD2,
RP11-307P22.1, RP3-467N11.2, TPMTP1, TJP3, RP11-256G5.1, ENTPD2, ALDOAP1, SSTR3, PRDM13, MISP, ATP5F1AP7, MYL12BP3, MYOM3, RPL29P22, VWA7, AC005017.2, SPINT2, CDKL2, GJB5, UQCRFS1, CORO2A, HSD11B2, PI3, RP11-364L4.1, SUPT4H1,
FUT2, RP1-4G17.5, TMEM54, TMEM198, RP11-5P18.10, TRIM51BP, RP11-609L3.1, SLC5A1, MSLN, ADRA2A, CLMB, HSPA8P8, HSPA8P5, KRT19, CBLN2, TCP11X1, RP11-57C13.5, PKP3, KCTD1, FDFT1, RPS2P5, AVPR1B, CAPN6, SMIM31, SLC9A2,
LHB, RPUSD1, CLDN7, FABP5, RP11-529A4.12, RP11-520P18.1, S100A6, REEP4, ALDH3B1, NPM1P31, ELL3, CHCHD2P2, TSEN34, HAGHL, DNAAF3, AACS, ACTL11P, SLCO4A1, GAL3ST1, RP11-134K13.2, LGALS3BP, GAS2L2, PSCA, ABHD11, PRXL2B,
TMEM141, SLC34A3, UBE2SP2, SLC25A5P4, NEFL, PPIAP6, SLC17A7, MARCKSL1, RP4-778K6.1, C14orf39, UNC93B1, KRT18P44, PPP1R14D, SLC25A1, UQCRFS1P1, RP11-561B11.1, B3GNT4, MROH3P, ALDOC, RP11-172C16.4, AGR3, S100P, ANXA2, INTS6P1, POF1B,
RP11-630I5.1, AVP, GJB6, GAPDHP67, RHOF, RP11-169K16.8, PRR15, KRT18P9, RPL5P17, EPN3, AOC1, RPS2P55, RP11-415K20.1, RP11-158N24.1, ANKRD22, RP11-389O22.4, MCU, SERPINB7, CICP17, RPL37P2, SLC25A5P1, GDPD3, SRI, MMP28, MARVELD3,
CT83, RP4-639J15.2, RPL34P22, ECM1P1, TPM3P4, RPS10P20, RPS4XP13, KCNJ4, ALDOA, KRT18P45, PDCD2L, KRT8P5, GYS1, GMDS, PLA2G10, SELENOW, CDHR1, ATP5PDP1, AP1M2, ANXA1, RP11-509M23.1, RNPEP, BZW2, MBOAT7, RASL11A,
HNRNPA1P71, ZNF57, RP4-560B9.4, PRKCG, HOXD8, RPS5P7, PSMC1P2, CRYBG2, CHMP4C, KCNN4, C1orf210, PPARG, KDF1, RPS2P46, RP11-325L12.3, RPL18, COX5A, RP11-291L19.1, ELOVL1, OR7E22P, KRT8P40, BBC3, PMS2P11, DOK4, PCDHA3,
FABP5P7, SLC75A1, ST18, SLC6A14, PPDPF, PGAM1, PTMAP5, LGALS4, HLFP1, ZNF321P, ALDOAP2, RP11-106J23.1, PGAP4, NICOL1, HNF1A, SMPD2, EMX1, AP1S1, ZNF816, CDC20P1, RP5-1057J7.1, FTLP17, PNPLA1, TCN2, PPIAP24

Transcription factor: DBX2 (developing brain homeobox 2)
